Organism: Mus musculus
Source: Gene Ontology annotations
Aspect: biological process
Evidence codes: IBA biological aspect of ancestor; IDA direct assay; IEA electronic annotation; IGI genetic interaction; IMP mutant phenotype; ISO sequence orthology

Genes annotated directly (18):
- Acr (acrosin prepropeptide): acts upstream of or within, IGI with Smcp PMID:15051954; IMP PMID:7989357; IMP PMID:9041140 | involved in, ISO; IEA
- B4galt1 (UDP-Gal:betaGlcNAc beta 1,4- galactosyltransferase, polypeptide 1): acts upstream of or within, IMP PMID:9374408
- Dkkl1 (dickkopf-like 1): involved in, IMP PMID:19596312
- Garin2 (golgi associated RAB2 interactor 2): acts upstream of or within, IMP PMID:38935810
- Garin3 (golgi associated RAB2 interactor 3): acts upstream of or within, IMP PMID:38935810
- Garin4 (golgi associated RAB2 interactor family member 4): acts upstream of or within, IMP PMID:38935810
- Garin5a (golgi associated RAB2 interactor 5A): acts upstream of or within, IMP PMID:38935810
- Garin5b (golgi associated RAB2 interactor family member 5B): acts upstream of or within, IMP PMID:38935810
- Gm773 (predicted gene 773): acts upstream of or within, IMP PMID:34326397
- Hexb (hexosaminidase B): acts upstream of or within, IMP PMID:8269854
- Hyal3 (hyaluronoglucosaminidase 3): involved in, IMP PMID:20586096
- Hyal5 (hyaluronoglucosaminidase 5): acts upstream of or within, IDA PMID:16330764
- Pithd1 (PITH (C-terminal proteasome-interacting domain of thioredoxin-like) domain containing 1): acts upstream of or within, IMP PMID:31915251
- Ppp3cc (protein phosphatase 3, catalytic subunit, gamma isoform): acts upstream of or within, IMP PMID:26429887
- Ppp3r2 (protein phosphatase 3, regulatory subunit B, alpha isoform (calcineurin B, type II)): acts upstream of or within, IMP PMID:26429887
- Smcp (sperm mitochondria-associated cysteine-rich protein): acts upstream of or within, IMP PMID:11940662; IGI with Acr PMID:15051954
- T (brachyury, T-box transcription factor T): acts upstream of or within, IMP PMID:7883069
- Tnp2 (transition protein 2): acts upstream of or within, IMP PMID:11385107 | involved in, IBA

GO term: penetration of zona pellucida
The infiltration by sperm of the zona pellucida to reach the oocyte. The process involves digestive enzymes from a modified lysosome called the acrosome, situated at the head of the sperm.
Identifier: GO:0007341
Parent terms: is a multi-multicellular organism process; is a multicellular organismal reproductive process; part of single fertilization
